Organism: Homo sapiens
Source: Harmonizome dataset Pathway Commons Protein-Protein Interactions
Set type: interacting protein
Association: protein-protein associations from low-throughput or high-throughput protein-protein interaction data
Measurement: association by data aggregation

Genes (359):
ACTA2, ACTB, ACTBL2, AGO1, AGO2, AGO3, AHCY, AIFM1, ALB, ALDH1B1, ALDH3A2, AMPD1, APOBEC3B, ATG3, ATG4A, ATG4B, ATG7, ATP1A1, ATP5F1A, ATP5F1B, BAG4, BEND5, BUB3, C18orf32, C1QBP,
CACNA1A, CAD, CCT2, CCT4, CCT5, CCT6A, CCT7, CCT8, CEP192, CFL1, CHTOP, CIZ1, CKB, CLINT1, CLTC, CLTCL1, COPB1, COXFA4, CPSF6, CSNK2A1, CSNK2A2, CSTB, CTPS1, CYP2C8, DAP3,
DARS1, DAZAP1, DDX1, DDX17, DDX20, DDX3X, DDX5, DENND3, DGAT2L7P, DHX15, DHX8, DHX9, DLAT, DLD, DNAJA1, DNAJC10, DNAJC7, DOCK7, DSP, DYNC1H1, EED, EEF1A1, EEF1A2, EEF1G, EEF2,
EFTUD2, EIF5A, EIF5A2, ELAVL1, ENO2, EPRS1, ERH, EWSR1, EXOSC2, F8, FASN, FLG2, FLNC, FOXK1, FOXK2, FUS, FYCO1, GABARAP, GABARAPL2, GAPDH, GART, GFAP, GMDS, GMPS, GRB2,
GRWD1, GSTP1, H2BC21, HACD3, HADHA, HADHB, HDAC11, HNRNPA0, HNRNPA1, HNRNPA2B1, HNRNPA3, HNRNPAB, HNRNPC, HNRNPCL1, HNRNPD, HNRNPDL, HNRNPF, HNRNPH1, HNRNPH2, HNRNPH3, HNRNPK, HNRNPL, HNRNPM, HNRNPR, HNRNPU,
HNRNPUL1, HNRNPUL2, HSP90AA1, HSP90AB1, HSP90AB2P, HSPA1B, HSPA1L, HSPA4, HSPA4L, HSPA5, HSPA6, HSPA7, HSPA8, HSPA9, HSPB1, HSPH1, IGF2BP1, ILF2, ILF3, IQCB1, IQGAP2, IQSEC1, IRS4, KEAP1, KHDRBS1,
KHSRP, KLHL12, KPNA2, KRT1, KRT10, KRT13, KRT14, KRT2, KRT24, KRT27, KRT5, KRT71, KRT75, KRT9, KYAT3, LGALS3BP, LRRC47, LTV1, MAP1A, MAP1B, MAP1LC3A, MAP1S, MAP4, MAP7D1, MARS1,
MAT2A, MATR3, MCCC2, MCM3, MDH2, MIF, MOV10, MRPS11, MRPS14, MRPS22, MSH6, MTAP, MTHFD1, MTHFD1L, MYCBP2, MYO1B, NAP1L1, NCOA5, NEK1, NFKB1, NIPSNAP1, NIPSNAP2, NME1, NONO, NPM1,
NRF1, NSMAF, NUCLEOLIN, NUP214, OAT, PABPC1, PCMT1, PCNA, PDCD6, PDCD6IP, PDIA6, PDXK, PEF1, PHGDH, PKM, PLOD1, PLOD3, POFUT2, PPA1, PPIA, PPP1CC, PRDX1, PRDX2, PRDX3, PRDX6,
PRKAR2A, PRKCI, PRKDC, PRPF38B, PRPF39, PRPF6, PSMB5, PTBP1, PURA, RASSF1, RASSF5, RBBP6, RBM14, RBM15, RBM15B, RBM22, RBM3, RBMX, RBMXL2, RCBTB1, RCC2, RNPS1, RPL11, RPL13, RPL14,
RPL18, RPL18A, RPL21, RPL3, RPL31, RPL38, RPL4, RPL5, RPL6, RPL8, RPLP0, RPLP1, RPLP2, RPS13, RPS14, RPS16, RPS17, RPS2, RPS20, RPS3, RPS4X, RPS8, RPS9, RRP1, RTCB,
RUVBL1, RUVBL2, S100A9, SAFB, SAFB2, SAMHD1, SDHA, SEC23A, SEC24B, SEC61A1, SERBP1, SET, SF3A1, SF3B3, SFPQ, SLC25A13, SLC25A3, SLC25A5, SLC25A6, SMARCC2, SNRNP200, SNRPC, SNRPD1, SNRPD3, SNRPE,
SNRPG, SPTAN1, SPTBN1, SQSTM1, SRP9, SRPX, SRRM2, SRRT, SRSF1, SRSF10, SRSF2, SRSF3, SRSF4, SRSF7, SRSF9, SSBP1, SSR4, STK3, STK4, STRBP, SUMO2, SUMO3, SYNCRIP, TAF15, TARDBP,
TCP1, TECR, TFG, THOC6, TIA1, TIAL1, TIMM50, TMEM160, TNRC6B, TPR, TRA2A, TRAP1, TRIM21, TRIM28, TRIM41, TUBA1C, TUBA3C, TUBA4A, TUBB, TUBB1, TUBB2A, TUBB4B, TUFM, TXN, UBA52,
UBC, UBE2L3, VIM, XRN2, YAE1, YLPM1, ZCCHC8, ZNF326, ZNF638

Gene set: RBM12B
RNA binding motif protein 12B.  (NCBI Entrez Gene Database, 389677)
Link: http://www.ncbi.nlm.nih.gov/gene/389677
